GO term: catalytic activity, acting on DNA
Species: Sus scrofa
Database: Gene Ontology annotations
Description: Catalytic activity that acts to modify DNA.
Identifier: GO:0140097
Parent terms: is a catalytic activity, acting on a nucleic acid
Child terms with annotated genes: DNA strand exchange activity (2); DNA ligase activity (3); DNA topoisomerase activity (8); DNA nuclease activity (95); transposase activity (2); ATP-dependent activity, acting on DNA (114); DNA-methyltransferase activity (5); DNA N-glycosylase activity (11); DNA polymerase activity (168); DNA demethylase activity (5); 5'-deoxyribose-5-phosphate lyase activity (7); cohesin loader activity (2); tyrosyl-DNA phosphodiesterase activity (1); DNA 5-methylcytosine dioxygenase activity (3); phosphodiesterase activity, acting on 3'-phosphoglycolate-terminated DNA strands (1); cohesin unloader activity (2); DNA/DNA annealing activity (7)
Aspect: molecular function
Further genes annotated only to more specific terms: 394
Evidence codes: IEA electronic annotation

Genes annotated directly (1):
- DMC1 (DNA meiotic recombinase 1): enables, IEA
